Isolated Complex I Deficiency
Homo sapiens, Enrichr library GeDiPNet 2023

Set type: genes associated with a disease
Resource: http://gedipnet.bicnirrh.res.in/

Genes (26):
NDUFAF8, NDUFS8, NDUFB9, NDUFS3, NDUFS1, NDUFB3, NDUFB10, FOXRED1, NDUFA6, TMEM126B, NUBPL, NDUFA1, NDUFV2, NDUFB11, NDUFAF2, TIMMDC1, NDUFAF1, NDUFAF4, NDUFAF3, NDUFA11, NDUFS4, NDUFAF5, NDUFS7, NDUFV1, NDUFS6,
NDUFS2
